Organism: Homo sapiens
Source: ChEA3 tissue library, skin
Content: genes co-expressed with the factor in samples of this tissue

Co-expressed genes (299):
BIRC6 USP24 KMT2C UBR4 DDX17 SMG1 USP34 RNF169 OGT RP11-848G14.5 RP11-124L9.2 UBR5 WASH5P THADA SMG1P3 SMG1P5 AC026348.1 KMT2A TRRAP TIGD1 SALL4P1 NAIP VPS13A CHD6 SMG1P1
BTAF1 DNHD1 ASH1L NKTR ERVW-1 TAS2R3 NOTCH2NLA RBM33 MON2 DCAF8 HECTD4 PARP8 DOCK4 B4GALNT2 LRBA RYR2 MYSM1 ZBTB37 HUWE1 SPG11 NBPF5P TMTC2 PCNX1 HERC2P2 AACSP1
ZNF75BP MEGF11 SNX18P3 NF1 RP11-488L18.4 URB1 VPS13C CTD-2269E23.3 AKAP8P1 ZZEF1 OR52D1 RP11-335E8.1 SUCLA2P2 AP000769.1 DUXAP9 MYH4 RP11-299H22.3 WDR27 OR51M1 OR51I1 OR10D3 ATR MYH13 OR8D1 SOX5
RP11-601H16.1 OR51B6 OR51Q1 PES1P1 BAGE2 NFYAP1 RP11-536C10.10 BOD1L1 PCDHA8 AC104389.31 UNC80 OR8D2 AC073091.2 GS1-600G8.4 PPFIBP1 POTEI MED15P7 EIF3FP1 ATXN3L OR51I2 RP11-42L13.3 PCDHA3 OR51J1 HERC1 STAG3
DYNC2H1 RP13-492C18.2 TBC1D8 GOLGA2P11 BMS1P22 FAM186B GOLGA2P5 OR51B8P SRSF1P1 POTEG MYH1 OR8B8 CCDC144NL ERBB3 ACP6 SLC5A3 GOLGA8A RP11-467M13.3 ATM MZF1 OR8G2P ZNF207 SFMBT2 ALK RALGAPB
NSUN5P1 TPTE OR8X1P OR8B2 MED15P1 CCDC125 AC009310.1 RP11-275A14.1 SPATA31C2 OR51B3P NUTM2D VPS13D PRKDC AC000374.1 TMPRSS5 OR8B4 GTF2IP13 POLR2J2 DPY19L3 DNM1 EYA4 OR8B6P OR8G3 OR6L2P BLTP1
OR8C1P TNRC6A TUFMP1 RBM5 HERC2 CCDC144BP MAML3 POTEE DIDO1 SUCLG2P4 RP11-262H14.5 CEP192 PMPCAP1 SYTL5 OR51A10P OR51B2 PHF2P2 SPDYE16 GRAMD4P2 OR8B10P UHRF2 UTRN GCNT1P1 KDM4C FAR2P4
POU2F1 SETD5 NIPBL OR8G1 RP11-345K9.3 MTCO1P1 ZNF638 FRYL CTD-2269E23.2 RIC1 SPICE1 COL19A1 DENND11 RGPD2 ANKRD30A TMEM161B DMTF1 BX004987.1 SLC16A6P1 ADAM22 FNBP4 INTS3 RP11-274B21.1 RBM39 DENND4C
RP11-419C19.3 ZNF460 TUBB8P1 OR8A2P EPHA3 RP11-419C19.1 NF1P8 CTD-2553L13.7 TTC17 SORCS1 PDPR FAR2P2 MACF1 PHF3 NF1P6 SNX1 CENPIP1 OR3D1P KLC1 NUTM2B RBL2 ITPR2 STK33 WWP2 KDM3A
TAOK1 ZBED6 LRRC37A4P ELMO1 KNTC1 RPL32P14 RP11-1023L17.1 RBM15 MTAP NSD1 RP11-1023L17.2 HTT RPP40P1 TUT4 TFAP2B VWA8 PCDHA2 RP11-536C10.26 AL589743.1 MYORG AC136616.1 HMBOX1 ATXN7 PARGP1 WDR33
PARP6 SHROOM4 TEX9 MEOX2 SMCHD1 AKAP13 CHD2 LA16C-3G11.7 TBX10 SLC25A24P1 AC104057.1 RP11-402J7.2 RP11-702C7.1 PDE3A RBM17P2 FAM241A CEP350 GRM8 AC002075.3 SCAF11 BRAF ZNF736 BRWD1 RBM12B SLC6A10P
RP11-697E23.1 MORC4 SPAG9 RP11-667F9.1 AVL9 ZNF621 TBC1D4 AC104073.1 PHF14 FOXR2 TMEM63A RP11-454P7.3 SLC26A2 PHB2 OR13G1 OR8B1P PFN1P2 SNX18P12 SLFNL1 FAR2P1 RALGAPA1 RP11-1415C14.3 MDM4 ZNF608

Transcription factor: NR2C2 (nuclear receptor subfamily 2 group C member 2)
